# hereditary spastic paraplegia 86

Organism: Homo sapiens
Source: Rat Genome Database disease ontology annotations
Evidence codes: IAGP association of genotype and phenotype

A hereditary spastic paraplegia characterized by early childhood onset of global developmental delay and early-onset progressive spasticity mainly affecting the lower limbs but also affecting the upper lmbs that has material basis in homozygous or compound heterozygous mutation in the ABHD16A gene on chromosome 6p21.33.

Genes annotated directly (2):
- ABHD16A (abhydrolase domain containing 16A, phospholipase): IAGP from ClinVar; IAGP from OMIM; IAGP from ClinVar PMID:25741868
- C6orf47 (chromosome 6 open reading frame 47): IAGP from ClinVar PMID:25741868

Identifier: DOID:0112342
Synonyms: spastic paraplegia 86 autosomal recessive; SPG86
Parent terms: is a autosomal recessive disease; is a hereditary spastic paraplegia
